# cell proliferation involved in heart valve development

Organism: Gallus gallus
Source: Gene Ontology annotations
Aspect: biological process
Evidence codes: IDA direct assay; IEA electronic annotation

Any cell proliferation that is involved in heart valve development.

Genes annotated directly (2):
- TBX20 (T-box 20): involved in, IDA (occurs in endocardial cushion) PMID:17064679
- TWIST1 (twist family bHLH transcription factor 1): involved in, IEA

Identifier: GO:2000793
Synonyms: cell proliferation of cardiac valve development; cell proliferation of heart valve development
Parent terms: is a cell population proliferation; part of heart valve development
